Set: cytokinesis defective early emb WBPhenotype:0001078
Species: Caenorhabditis elegans
Database: WormEnrichr library Phenotypes WormBase 2018
Set type: genes associated with a phenotype

Genes (26):
- air-2 (Aurora/IPL1-related protein kinase 2)
- bir-1 (Chromosomal passenger complex protein bir-1)
- cdc-42 (Cell division control protein 42 homolog)
- cyk-3 (Ubiquitin carboxyl-terminal hydrolase cyk-3)
- dnc-2 (putative dynactin subunit 2)
- dyn-1 (Dynamin)
- ect-2 (Protein ECT2)
- gna-2 (glucosamine-phosphate N-acetyltransferase)
- ify-1 (Securin-like protein)
- ima-2 (Importin subunit alpha-2)
- M03D4.4 (C2H2-type domain-containing protein)
- mei-1 (Meiotic spindle formation protein mei-1)
- mei-2 (Meiotic spindle formation protein 2)
- mig-22 (Chondroitin sulfate synthase mig-22)
- nmy-2 (Myosin-11)
- nud-1 (Nuclear migration protein nudC)
- par-4 (Serine/threonine-protein kinase par-4)
- pbs-2 (Proteasome subunit beta)
- rab-11.1 (Ras-related protein rab-11.1)
- rho-1 (Ras-like GTP-binding protein rhoA)
- sep-1 (Separin homolog sep-1)
- sqv-5 (Chondroitin sulfate synthase sqv-5;Hexosyltransferase)
- tlk-1 (Protein kinase domain-containing protein;Serine/threonine-protein kinase tousled-like 1)
- ubc-12 (NEDD8-conjugating enzyme ubc-12)
- unc-45 (UNC-45/Cro1/She4 central domain-containing protein)
- zen-4 (Kinesin-like protein)
